Transcription factor: ZNF841 (zinc finger protein 841)
Species: Homo sapiens
Database: ChEA3 tissue library, cervix
Content: genes co-expressed with the factor in samples of this tissue

Co-expressed genes (300):
ANKRD26, PUS7L, USP34, MON2, NSD3, TMEM161B, DMTF1, PRR14L, CCDC93, REV3L, SHPRH, ERCC6L2, DOP1A, CNTLN, ZNF780A, SREK1, BLTP1, BIRC6, UBR2, ZMYM2, UTRN, DST, WHAMMP2, SNX13, ANKRD36C,
EFHC1, GK5, ANKRD36, CHD9, ATM, RALGAPA1P1, PHIP, REV1, GOLGB1, KDM5A, MLH3, PHLDB2, ZNF84, SPICE1, ZNF451, KRIT1, VPS13A, ZBED6, RGPD8, PFN1P2, WDR11, DDHD1, BRWD1, ANAPC4, ANKRD10,
ASH1L, ZNF81, CEP295, LTN1, ZNF562, SCAI, TTC14, RIC1, RP11-1070B7.3, LCORL, C2CD5, EFCAB13, FBXL4, WDFY2, GPATCH2L, RP11-453N18.1, TMEM65, ZDHHC17, MTMR10, MPDZ, UBN2, TRPM7, ALG10B, RAB3GAP2, ZNF280D,
UBR3, RP11-203I2.2, ZNF675, ATR, AKAP9, MKLN1, CBR4, B4GALNT2, PCNX1, WASHC4, ZNF248, LCOR, CHD6, NHLRC2, DGKH, CCDC144BP, WRN, NPHP3, RP11-278C7.1, UGGT2, CASD1, BMS1P1, NF1, COL10A1, ZNF417,
GDAP2, DMXL2, SENP6, DMXL1, RANBP2, TARBP1, AC092881.1, ZBTB37, FANCM, MRE11, CCNT2, VWDE, UHRF2, HECTD2, NPAP1, SMG1P7, FRYL, SHC4, UBR1, VPS8, AC026348.1, RP11-1023L17.1, CH17-64J14.4, BDP1, ZNF678,
ENTPD4, DNAJC10, RIF1, SMG1P5, PHF3, ZNF37A, ZNF224, HERC1, ZNF37BP, SMCHD1, ZNF33A, DYNC1LI2, UBR5, SMG1P6, RCOR3, LRIG2, RP11-474D14.2, BMS1P22, TAS2R4, CFAP44, ZDBF2, PGGT1B, FRA10AC1, RNF217, AL354822.1,
CAPRIN2, PEX1, PLEKHA1, POLQ, ANKRD20A8P, MED23, CEP97, SETX, ZNF655, PPIP5K2, DDX17, RP11-475E11.2, KMT2C, NBAS, ZNF33B, BRD10, ZNF510, ZNF623, SCAF11, CEP350, SLC4A7, LDHAL6CP, TUT4, GEN1, ANGEL2,
CEP192, ZNF529, ZNF621, TRAPPC8, TAS2R30, TAS2R31, ZNF75D, RMP64, ARID2, VPS13C, SYNE2, HELZ, BRCA2, ETNK1, TAB3, TAS2R19, UBE3A, RBM5, MPHOSPH9, POC1B, MYCBP2, PRPF39, YTHDC2, ZNF292, BCLAF3,
TMEM39A, TPP2, TAS2R15P, CCDC14, INO80D, TAS2R50, FAM76B, CDIN1, RBM12B, RP11-1264N5.1, SMG1, SAMD8, OGA, RGPD6, RP11-123N4.4, VPS13B, MGA, TAS2R3, PTPN4, INPP4A, TAS2R20, ATP10B, XRN1, NLK, KDM4C,
FAM149B1, STAG3L4, TAS2R14, INVS, ATAD5, LMBR1, MCM9, AC011330.5, DNAJC13, AC024560.3, EDRF1, MINDY2, EIF4A2, VCPIP1, TAS2R18P, GVQW1, N4BP2L2, HERC2P9, SMG1P1, ESR2, PIK3C2A, POGLUT1, PLEKHA8, NKTR, ZNF480,
TENT2, ZNF644, WDR33, ZNF189, SLC25A36, LRRN3, TNPO1P1, ATG2B, ABAT, RP11-241F15.1, TTN, PTAR1, ARHGAP5, CLDN18, FANCB, ALMS1, SLC35F5, ZSCAN30, FBXO3, RC3H1, PAXBP1, NAA25, PHF20L1, CDC42BPA, ZFPM2,
RP11-107K17.2, VPS54, PPFIBP1, DNAJC16, CCDC122, SMAD5, ZNF721, RALGAPA1, RP11-159D12.5, BICD1, RBM25, KDM6A, WDR19, PROX2, GAPDHP42, MCM8, RALGAPB, ZNF587B, GADL1, OR7E59P, HMGB3P14, SCML1, GPR135, RP11-603K19.1, INTU
